Transcription factor: TFAP2C (transcription factor AP-2 gamma) (part 4 of 11)
Species: Homo sapiens
Database: UniBind robust binding sites
Method: ChIP-seq peaks with a well-placed motif match, within 1000 bases of a transcription start site; from most of the collection's experiments

Genes with a site, most supported first, continued:
FBN1-DT, SLC27A2, GABPB1-IT1, GABPB1, SPPL2A, ONECUT1, RSL24D1, PIGB, PIGBOS1, GTF2A2, RORA, DAPK2, PIF1, PLEKHO2, ENSG00000249240, CORO2B, AC027088.2, ENSG00000245750, AC026583.1, UACA, SEMA7A, LINGO1, CHRNA5, ADAMTS7, ENSG00000270919,
MIR5572, MEX3B, CPEB1, CPEB1-AS1, WHAMM, SH3GL3, AKAP13, MIR7706, KLHL25, ABHD2, AC013565.3, POLGARF, TICRR, ZNF710, LINC01585, BLM, CRTC3-AS1, FURIN, LINS1, ASB7, MIR5587, METTL26, ENSG00000279136, TELO2, MRPS34,
AC005606.2, ZNF598, NHERF2, RNPS1, ABCA3, ABCA17P, TEDC2, ENSG00000260874, ATP6V0C, CLDN9, TNFRSF12A, LOC124900372, ZNF263, CARHSP1, EMP2, TVP23A, DEXI, ZC3H7A, AC010654.1, CPPED1, NDE1, COQ7, COQ7-DT, SYT17, GPRC5B,
REXO5, LDAF1, DNAH3, UQCRC2, AC092119.2, COG7, LOC124903667, NSMCE1, NSMCE1-DT, AC002551.1, GSG1L, ENSG00000260908, LOC101928215, AC009133.2, CDIPTOSP, HIRIP3, INO80E, PPP4C, YPEL3, YPEL3-DT, MAPK3, DCTPP1, RNF40, CFAP119, CTF1,
ZNF646, AC026471.3, HDIP1, NKD1, CYLD, MIR3181, CYLD-AS1, GNAO1, GNAO1-DT, ENSG00000205361, ENSG00000291095, AC018552.2, NDRG4, SETD6, CDH8, TK2, PDP2, ENKD1, C16orf86, SLC7A6, CDH3-AS1, SNTB2, PDPR, EXOSC6, ST3GAL2,
FCSK, IST1, CHST6, ENSG00000291051, MAF, PKD1L2, CDH13, CRISPLD2, FENDRR, ENSG00000260443, CDT1, RPL13, ENSG00000200084, VPS9D1, DEF8, CENPBD1P, AFG3L1P, GLOD4, MRM3, ENSG00000262133, ABR, RPA1, SMYD4, AC099684.3, SMG6,
SRR, AC006435.1, CTNS, SHPK, ENSG00000262304, MINK1, C17orf107, NUP88, RPAIN, DERL2, MIS12, AC027763.2, AC040977.1, BCL6B, ENSG00000224647, AC113189.1, ENSG00000181222, ENSG00000263620, TMEM107, ENSG00000266824, MYOCD, ELAC2, AC005224.1, LRRC75A, PLD6,
COPS3, MYO15A, B9D1, SLC47A1P1, ULK2, ENSG00000289453, SARM1, PIGS, RAB34, AC010761.4, DHRS13, GIT1, AC104564.4, AC079336.1, AC079336.4, ENSG00000279781, SLFN5, AC022916.1, ENSG00000267592, CACNB1, RARA, AC019349.1, P3H4, NT5C3B, PSMC3IP,
AC067852.5, AARSD1, HROB, TMUB2, ASB16-AS1, FAM171A2, ADAM11, MIR6784, MAP3K14, PLEKHM1, WNT9B, KPNB1-DT, TBX21, NFE2L1-DT, ENSG00000273750, AC015795.1, H1-9P, ABCC3, C17orf67, SUPT4H1, DHX40, MED13, ENSG00000289293, TANC2, AC005972.3,
KCNH6, GH2, ENSG00000290457, PRKCA, ENSG00000289587, ENSG00000266473, KPNA2, AMZ2, FAM20A, SSTR2, ENSG00000264860, OTOP3, CDR2L, MRPL58, ARMC7, NT5C, ENSG00000279035, ERLN, RNF157, CYGB, CBX4, SLC26A11, SGSH, AC120024.1, LOC124904076,
FAAP100, MCRIP1, ANAPC11, NOTUM, LRRC45, CENPX, CCDC57, FOXK2, FN3KRP, CLUL1, CBX3P2, MYL12B, MYL12-AS1, ZBTB14, PTPRM, ENSG00000263627, AP006219.1, APCDD1, ENSG00000266955, PTPN2, MIR4526, ROCK1, SLC35D4, RIOK3, RMC1,
LAMA3, AC021549.1, RNF125, ENSG00000263917, MAPRE2, ATP5F1A, ELAC1, ENSG00000267699, TXNL1, WDR7, RNU6-219P, ZCCHC2, BCL2, NETO1, CNDP1, ZNF407, ZNF407-AS1, MBP, GALR1, C2CD4C, FSTL3, ELANE, R3HDM4, AC005391.1, TMEM259,
CIRBP, REEP6, ADAT3, BTBD2, MKNK2, ZBTB7A, FSD1, STAP2, AC104521.1, MPND, UBXN6, HDGFL2, TIPE1, DPP9, KDM4B, PTPRS, TINCR, SAFB2, SAFB, LONP1, TRIP10, SH2D3A, ZNF557, MBD3L3, ARHGEF18,
LRRC8E, FBN3, ZNF558, MBD3L1, AC008734.2, FBXL12, AC011511.3, ICAM4-AS1, KRI1, CARM1, SMARCA4, ZNF441, ZNF442, PRDX2, THSD8, DAND5, LYL1, ENSG00000267519, DCAF15, PALM3, LOC124904642, AC008569.1, NDUFB7, BRD4, OCEL1,
ANO8, BST2, BISPR, COLGALT1, JAK3, ARRDC2, ENSG00000269145, JUND, PGPEP1, ISYNA1, ELL, KXD1, UPF1, COPE, DDX49, SUGP2, ARMC6, GMIP, ZNF682, CEBPA, CEBPA-DT, CEBPG, DMKN, ENSG00000226510, APLP1,
NFKBID, TBCB, POLR2I, ENSG00000279504, ZFP82, ZNF461, AC020928.2, ZNF875, ZNF540, ZNF571, ZFP30, ACTN4, ACP7, AKT2, SERTAD1, AC010271.2, BLVRB, COQ8B, ITPKC, TGFB1, ZNF575, ZNF576, SRRM5, APOE, PPP1R37,
VASP, GIPR, LIG1, ZSWIM9, FUT2, PPP1R15A, CGB2, NTF4, ENSG00000283663, RCN3, TSKS, FUZ, KLK8, KLK13, ZNF841, NAT14, ZNF865, ZNF667-AS1, ZNF667, ZNF419, ENSG00000268107, ZNF211, ENSG00000268750, ZNF544, ENSG00000283515,
ZNF324B, AC105393.1, AC010729.2, RNF144A, ASAP2, ITGB1BP1, CPSF3, FAM228B, PFN4, KCNK3, KHK, ABHD1, PREB, UCN, GTF3C2, GTF3C2-AS2, IFT172, LINC01460, TTC27, FEZ2, QPCT, CDC42EP3, LINC02898, AC010883.3, LRPPRC,
ENSG00000288707, PRKCE, EPAS1, PSME4, ACYP2, SPTBN1, MTIF2, CCDC88A, PPP4R3B-DT, PPP4R3B, ENSG00000289529, LOC107985767, ENSG00000289855, FAM161A, ENSG00000289247, ENSG00000260101, RAB1A, PPP3R1, CNRIP1, ANTXR1, AAK1, SMANTIS, MCEE, MPHOSPH10, AC073263.2,
TLX2, M1AP, POLE4, TMSB10, AC062037.3, MAT2A, REEP1, EIF2AK3-DT, TEKT4, NCAPH, KANSL3, INPP4A, UNC50, COA5, CRACDL, CNOT11, GCC2, ANAPC1, MERTK, DBI, C2orf76, INHBB, AC018866.1, LOC124907880, LIMS2,
PTPN18, ARHGEF4, ENSG00000230992, UBXN4, QTMAN-AS1, ENSG00000275372, RND3, RBM43, CACNB4, AC079790.1, AC061961.1, UPP2, MARCHF7, AC009961.1, AC019197.1, AC011303.1, LOC124900531, GORASP2, TLK1, ATF2, MIR933, AC096649.1, MIR7704, IFT70B, CHROMR,
ITGAV, NABP1, ENSG00000288900, CCDC150, ENSG00000282836, MARS2, SATB2-AS1, STRADB, TRAK2, NBEAL1, ABI2, NRP2, ENSG00000227946, LOC124907978, DIRC3, AAMP, TTLL4, FEV, CFAP65-AS1, RETREG2, LINC00471, ARL4C, SH3BP4, DUSP28, CAPN10,
CAPN10-DT, KIF1A, SNED1, DTYMK, NRSN2-AS1, FAM110A, STK35, ENSG00000241690, C20orf141, UBOX5, FASTKD5, ADAM33, FERMT1, MKKS, ISM1, ZNF133, PXMP4, ACSS2, MMP24OS, ENSG00000235214, EIF6, ROMO1, NFS1, DLGAP4, ENSG00000289373,
RBL1, AL136172.1, MROH8, RPN2, MANBAL, RALGAPB, LPIN3, SGK2, PKIG, ADA, YWHAB, TOMM34, NCOA5, SPATA2, RNF114, UBE2V1, CEBPB, PFDN4, ENSG00000291067, RAB22A, ENSG00000215440, TAF4, LOC105372705, LAMA5, CABLES2,
LOC105372710, ENSG00000272259, BIRC7, ARFGAP1, CHRNA4, SOD1, ENSG00000234509, IFNGR2, ENSG00000288711, FAM3B, ENSG00000227702, PDE9A, AGPAT3, KRTAP10-12, SLX9, LINC01547, ENSG00000289511, ADA2, CECR2, USP18, TANGO2, PRODHLP, DGCR6L, AC007663.3, LINC01637,
LZTR1, AC002470.1, RSPH14, RAB36, MMP11, SNRPD3, GUCD1, KIAA1671, LOC105372980, XBP1, RASL10A, SEC14L6, DUSP18, OSBP2, RNF185, MIR3928, FBXO7, Z95114.4, TMPRSS6, LGALS1, MICALL1, AL031587.2, TMEM184B, NPTXR, CBX6,
APOBEC3F, TAB1, ADSL, ENSG00000284431, POLDIP3, TTLL12, PARVB, NUP50, NUP50-DT, KIAA0930, WNT7B, ENSG00000231711, GTSE1, GTSE1-DT, TBC1D22A, TAFA5, BX539320.1, TRABD, NCAPH2, TRNT1, LRRN1, LOC124906209, BHLHE40, GRM7, ENSG00000291007,
BRPF1, TATDN2, ENSG00000272410, ENSG00000289763, SLC6A11, LINC00620, SLC6A6, AC090952.2, FGD5-AS1, HACL1, BTD, ENSG00000228956, ENSG00000287069, UBE2E2, UBE2E2-DT, LOC124900559, DYNC1LI1, CLASP2, PLCD1, MYRIP, ZNF620, ULK4, ENSG00000230084, ZNF852, ZNF501,
CLEC3B, FYCO1, ENSG00000288717, ELP6, CSPG5, COL7A1, CELSR3, IP6K2, QRICH1, ENSG00000290315, RHOA, TCTA, ENSG00000290318, SEMA3F, DCAF1, PCBP4, NT5DC2, GLT8D1, SPCS1, SFMBT1, ENSG00000280417, PRKCD, TKT, CACNA1D, ENSG00000272146,
FLNB, PXK, CFAP20DC, ENSG00000243295, FHIT, LINC00698, ATXN7, SCAANT1, SLC25A26, UBA3, LOC124909396, SHQ1, C3orf38, PROS1, ZBTB11, ZBTB11-AS1, RPL24, ENSG00000244119, CD47, GTPBP8, AC074044.1, NAA50, ATP6V1A, AC026341.1, ENSG00000288896,
GOLGB1, ENSG00000288868, RUVBL1, ATP2C1, UBA5, ACAD11, CEP70, RNF7, ENSG00000285558, PLS1, PCOLCE2, CHST2, ZIC1, HLTF, HLTF-AS1, HPS3, MME, MISO1, TIPARP, ENSG00000240875, ENSG00000260572, NMD3, SEC62, FHL1P1, PHC3,
TNIK, LOC102724479, ENSG00000279673, NCEH1, AC108667.2, EIF4G1, P3H2, P3H2-AS1, ENSG00000224614, UBXN7-AS1, UBXN7, NAA50P2, ENSG00000226435, ENSG00000291192, ENSG00000248564, AC092574.2, AC139887.1, PCGF3-AS1, CPLX1, GAK, IDUA, FAM86EP, ENSG00000253917, STK32B, TADA2B,
CFAP184, GRPEL1, LOC389199, ABLIM2, ACOX3, BOD1L1, MIR5091, QDPR, NWD2, PGCKA1, KLF3, FAM114A1, MIR574, LIMCH1, SLAIN2, ZAR1, SRP72, ENSG00000289393, ADGRL3, ENSG00000270228, SOWAHB, FGF5, GPAT3, KLHL8, NUDT9,
PDLIM5, H2AZ1, ENSG00000245322, PPP3CA, BANK1, CENPE, CXXC4-AS1, SEC24B, SEC24B-AS1, TIFA, ARLN, ANXA5, CCNA2, BLTP1, PGRMC2, SCLT1, C4orf33, ANAPC10, ABCE1, ENSG00000285713, PRMT9, PLRG1, C4orf46, FNIP2, RAPGEF2,
TMEM192, CFAP97, CCDC110, FAT1, ZFP42, LRRC14B, SLC9A3, ENSG00000250385, BRD9, TRIP13, AC116351.2, TERT, ENSG00000259603, CTNND2, OTULIN, OTULIN-DT, ANKH, ENSG00000272057, PDZD2, AMACR, ENSG00000289791, PRLR, ANXA2R, ANXA2R-AS1, HCN1,
ITGA2, AC008937.1, PLK2, CCDC125, FCHO2, WDR41, AP3B1, JMY, EDIL3, EDIL3-DT, ARRDC3-AS1, MCTP1, RFESD, CHD1, LOC100289230, CCDC112, SEMA6A, SEMA6A-AS2, AC113398.2, C5orf63, ENSG00000279446, CHSY3, KIF3A, FSTL4, JADE2,
PITX1-AS1, NEUROG1, FAM13B, ENSG00000246323, SIL1, RNU6-572P, MATR3, CD14, TMCO6, VTRNA1-1, ENSG00000292256, ENSG00000287726, AC091887.1, ABLIM3, SMIM3, IRGM, GM2A, SLC36A1, GALNT10, CLINT1, LOC124900203, PWWP2A, CCNJL, ZBED8, MAT2B,
CREBRF, NOP16, HIGD2A, RAB24, PRELID1, PFN3, PRR7, ZFP2, AC136628.1, GFPT2, AC008443.9, FOXQ1, MIR6720, TUBB2A, SLC22A23, TXNDC5, KIF13A, MBOAT1, RIPOR2, ENSG00000291338, H2BC13, H2AC13, ENSG00000217862, HLA-J, ENSG00000237669,
ENSG00000229836, DDAH2, ENSG00000289637, PRRT1, PPT2, PPT2-EGFL8, BRD2, HSD17B8, ITPR3, NUDT3, PACSIN1, TEAD3, FKBP5, ENSG00000288747, LHFPL5, GLO1, KCNK17, MDFI, USP49, CCND3, SRF, ABCC10, DLK2, MRPS18A, HSP90AB1,
DRC5, FBXO9, LOC128031835, HMGCLL1, LMBRD1, B3GAT2, COL12A1, MEI4, AL132875.3, TPBG, PRSS35, SNAP91, RRAGD, CASP8AP2, CD24, OSTM1, ENSG00000286562, ZBTB24, ZBTB24-DT, RPF2, REV3L, TRAF3IP2-AS1, ENSG00000228624, RFX6, MAN1A1,
AL078600.1, LAMA2, TBPL1, MTFR2, IFNGR1, OLIG3, PERP, ARFGEF3, ENSG00000232618, PEX3, ADAT2, RNA5SP221, FBXO30, EPM2A-DT, TAB2, LRP11, RAET1E-AS1, MRPL18, TCP1, LOC102724087, MPC1, ENSG00000261420, KIF25, AL596442.4, TBP,
ZFAND2A, ZFAND2A-DT, PSMG3, RADIL, EIF2AK1, ZNF853, MIOS, ENSG00000272894, ENSG00000233108, RPL23P8, IL6, IL6-AS1, HYCC1, ENSG00000289109, TRA2A, PALS2, ENSG00000253552, CPVL, MIR550A1, MIR550B1, ENSG00000196295, CRHR2, MINDY4, MIR550A2, MIR550B2,
SEPTIN7, SEPTIN7-DT, EPDR1, STARD3NL, ENSG00000290065, AEBP1, POLD2, TMED4, AC004938.2, ZMIZ2, H2AZ2, PURB, AC004854.2, GRB10, CALN1, CLDN4, RFC2, GTF2IRD1, ZP3, CCDC146, ENSG00000214439, ENSG00000291121, GNAI1, RUNDC3B, AKAP9,
VPS50, CASD1, SMURF1, LOC105375423, ZSCAN21, AC073842.1, STAG3, GPC2, MEPCE, ENSG00000184414, COL26A1, SH2B2, ENSG00000290830, POLR2J3-UPK3BL2, POLR2J3, LHFPL3, NAMPT, NAMPT-AS1, LAMB1, PNPLA8, IMMP2L, SAMTOR, GCC1, CCDC136, IRF5,
ZC3HC1, LINC03008, MKLN1-AS, LRGUK, BPGM, ATP6V0A4, ZC3HAV1, FMC1, FMC1-LUC7L2, ADCK2, C7orf33, EZH2, KRABD3, TMEM176A, TMEM176B, ENSG00000289052, ATG9B, ABCF2, ABCF2-H2BK1, LINC01003, AC006348.1, ENSG00000214106, PAXIP1, PAXIP1-DT, INSIG1,
INSIG1-DT, AC009403.3, ERI1, LOC101929269, AF131215.2, CTSB, ENSG00000271654, AC025062.3, CSGALNACT1, INTS10, BMP1, POLR3D, MIR320A, ENSG00000248235, R3HCC1, NKX3-1, ENSG00000287185, PNMA2, FZD3, KIF13B, WRN, PURG, AC124067.1, ADGRA2, ENSG00000285880,
TACC1, ENSG00000289514, POMK, MCM4, SOX17, TOX-DT, TOX, MTFR1, AC084082.1, ARFGEF1, ARFGEF1-DT, FABP5, E2F5, ENSG00000260493, LOC124906712, RUNX1T1, RBM12B, RBM12B-DT, CCNE2, MATN2, KCNS2, OSR2, AC016877.3, FZD6, ENSG00000253477,
SNTB1, AC108136.1, DERL1, ATAD2, TMEM65, TYW2, ENSG00000253720, LOC124902026, ENSG00000289050, ST3GAL1, ENSG00000261220, AC083843.2, ENSG00000289405, KCNK9, CHRAC1, SLC45A4, ENSG00000254197, AC108002.1, LY6L, ENSG00000264668, GSDMD, ZNF623, TSSK5P, CATSPERQ, FBXL6,
C8orf82, RPL8, MIR6850, ENSG00000231808, RFX3, ENSG00000232104, ENSG00000288963, PLPP6, AK3, AL353151.2, BRD10, MIR4665, BNC2, HAUS6, FOCAD, FOCAD-AS1, AL451137.2, SPMIP6, FRMPD1, IGFBPL1, AL512625.2, ZNG1E, FXN, ENSG00000285130, KLF9,
TRPM3, ABHD17B, C9orf85, GNAQ, QNG1, AGTPBP1, AL161447.2, ENSG00000290645, SLC71A2, PCAT7, FBP1, TMOD1, XPA, ZNF189, PGAP4, SMC2, KLF4, UGCG, INIP, ALAD, POLE3, C9orf43, KIF12, COL27A1, WHRN,
TRIM32, AL157829.1, FBXW2, B3GALT9, OLFML2A, WDR38, LMX1B, ANGPTL2, PKN3, TBC1D13, ENDOG, NUP188, DOLK, SH3GLB2, CRAT, HMCN2, ENSG00000289933, POMT1, UCK1, RAPGEF1, SURF4, STKLD1, RXRA, UBAC1, GPSM1,
SEC16A, EDF1, C8G, ABCA2, TPRN, STPG3-AS1, PNPLA7, DPH7, AKAP17A, PRKX, HCCS, HCCS-DT, AP1S2, SYAP1, ADGRG2, SAT1, SAT1-DT, LOC127933115, PDK3, GK, MED14, ENSG00000234636, MAOA, FUNDC1, TBC1D25,
WDR13, ENSG00000288908, WDR45, ENSG00000289245, PLP2, PPP1R3F, ENSG00000286181, ENSG00000290184, KANTR, AL591212.1, SMC1A, RIBC1, HSD17B10, FGD1, KLF8, OPHN1, YIPF6, ENSG00000289038, EFNB1, NALF2, SLC7A3, NONO, NHSL2, GLA, HNRNPH2,
MORC4, TSC22D3, ACSL4, ENSG00000289365, DANT2, PGRMC1, SLC25A43, NKAP, ENSG00000282933, STAG2, ENSG00000232412, ENSG00000235189, ENSG00000228089, GPC4, RTL8C, SMIM10L2B, SMIM10L2A, INTS6L, INTS6L-AS1, ARHGEF6, ATP11C, ZNF185, ENSG00000224963, HCFC1, TMEM187,
EMD, AC245140.2, DKC1, TTLL10, TNFRSF18, ACAP3, TAS1R3, ANKRD65, LOC124903824, TPRG1L, AL513320.1, GFOD3P, TNFRSF25, DNAJC11, PIK3CD-AS2, CTNNBIP1, RBP7, UBE4B, EXOSC10, ENSG00000230337, FBXO6, RNU6-777P, VPS13D, DHRS3, ENSG00000288927,
FHAD1, DDI2, AL121992.2, TMEM82, FBLIM1, CLCNKB, ARHGEF19, CPLANE2, NBPF1, SDHB, UBR4, EMC1-AS1, SLC66A1, AKR7A2, TMCO4, LOC124903871, HSPG2, LINC00339, LINC01635, ENSG00000289694, ENSG00000289014, ID3, RPL11, ELOA, RCAN3,
RPL26P8, MAN1C1, CNKSR1, TRNP1, WASF2, CHMP1AP1, THEMIS2, RPA2, EYA3, ATP5IF1, ENSG00000290123, SESN2, RCC1, SNHG12, SNORA16A, MECR, PTPRU, AC092265.1, PUM1, SPOCD1, TMEM39B, AL445248.1, IQCC, ENSG00000224066, HPCA,
AK2, AZIN2, GJB5, GJB4, GJB3, NCDN, KIAA0319L, CLSPN, EVA1B, STK40, AC117945.1, LOC124904023, RSPO1, MANEAL, RRAGC, RRAGC-DT, AKIRIN1, BMP8A, NT5C1A, RLF, ENSG00000213172, KCNQ4, AC119677.1, ZMYND12, PPCS,
CLDN19, ARTN, DPH2, PTCH2, ENSG00000226499, TESK2, ENSG00000288208, POMGNT1, CMPK1, SPATA6, BEND5, KTI12, AL445685.1, ENSG00000285839, CZIB, CZIB-DT, MAGOH, MAGOH-DT, LRP8, ENSG00000225675, NDC1, MRPL37, TTC4, PCSK9, ENSG00000237352,
AC093424.1, FGGY, HSD52, TM2D1, DOCK7, DOCK7-DT, JAK1, LINC01359, SRSF11, ACADM, ENSG00000230863, MIGA1, RNA5SP21, PTGFR, PRKACB, ENSG00000271576, CTBS, ENSG00000284882, BCL10, ENSG00000223653, PKN2-AS1, PKN2, AL596214.1, LRRC8C, LRRC8C-DT,
ENSG00000271949, HFM1, RPAP2, GLMN, RPL5, MIR760, AL049796.1, RWDD3, RWDD3-DT, PTBP2, PLPPR4, PRMT6, PRPF38B, ENSG00000290126, CELSR2, SYPL2, AMIGO1, AMPD2, AHCYL1, STRIP1, LOC105378895, KCNC4, LAMTOR5-AS1, CD53, PPM1J,
SLC16A1, ENSG00000226419, OLFML3, TRIM33, TSPAN2, VANGL1, LINC02868, PTGFRN, AL157904.1, TTF2, CD101-AS1, RNU1-75P, RNVU1-31, PDZK1, POLR3C, RNF115, AC243547.2, TXNIP, LOC124904613, RNVU1-8, RNVU1-22, APH1A, C1orf54, PRPF3, RN7SL473P,
MCL1, LOC107985203, ANXA9, PRUNE1, VPS72, PSMD4, MRPL9, OAZ3, RORC, SNAPIN, UBAP2L, LTAP1, KRTCAP2, FDPS, ASH1L-AS1, RIT1, KHDC4, ARHGEF2-AS2, RAB25, TSACC, NES, MIR4259, IGSF8, ENSG00000232879, ENSG00000228917,
SDHC, HSPA6, DUSP12, TMCO1, LOC112268276, AL596087.3, MAEL, VAMP4, METTL13, RABGAP1L, CACYBP, LOC105371622, COP1, ENSG00000236021, RALGPS2, ENSG00000273062, CEP350, AL353708.1, AL355482.1, ENSG00000228918, TSEN15, NIBAN1, PTGS2, ENSG00000273129, NAV1,
ARL8A, ACTG1P25, ENSG00000291234, CYB5R1, TMEM183A, LINC01353, SNRPE, AL592146.2, AL592146.1, GOLT1A, BLACAT1, CR2, CR1L, CD46P1, MIR205HG, RD3, AC105275.1, AC092803.1, NSL1, TATDN3, PTPN14, KCNK2, RAB3GAP2, TLR5, SUSD4,
CAPN2, FBXO28, CNIH4, AC092811.1, ENSG00000234476, ENSG00000270598, LIN9, WNT3A, C1orf35, OBSCN-AS1, RNA5SP18, FTH1P2, LINC02815, NUP133, ENSG00000223635, GALNT2, PGBD5, LOC124904544, TRIM67, NTPCR, AL713868.1, ENSG00000282097, CHRM3, PLD5, KIF26B,
ZNF670-ZNF695, ZNF670, ZNF692, ZNF692-DT, PGBD2, CALML5, ASB13, GDI2, ITIH5, TAF3, GATA3-AS1, AC025946.1, CELF2, PROSER2, CDC123, NUDT5, MCM10, MEIG1, ITGA8, TRDMT1, ST8SIA6-AS1, STAM, STAM-DT, CACNB2, BMI1,
PIP4K2A, MSRB2, PTF1A, MYO3A, LOC101929073, SVIL, ZEB1, ZEB1-AS1, EPC1-AS1, NRP1, CCNY, ENSG00000271335, GJD4-AS1, ZNF248, ENSG00000236514, ZNF33B, LOC105378268, RET, RASGEF1A, ZNF22-AS1, ZNF22, ALOX5, ENSG00000254929, C10orf71, ENSG00000236208,
WASHC2A, WASHC2EP, MIR548F1, CCDC6, ZNF365, ENSG00000285837, CTNNA3, SIRT1, ENSG00000234102, VPS26A, TACR2, NEUROG3, LOC101929021, FAM241B, MACROH2A2, SAR1A, CHST3, DDIT4, DNAJC9, DNAJC9-AS1, BMS1P4-AGAP5, GLUD1P3, BMS1P4, ENSG00000290737, CHCHD1,
ENSG00000288823, AP3M1, ENSG00000272692, AC010997.5, POLR3A, AL512662.2, AL844892.2, RPL7AP8, LDB3, ENSG00000270874, ATAD1, CFL1P1, PANK1, PANK1-AS1, AL358613.2, CEP55, RBP4, SLC35G1, HELLS, PDLIM1, ZNF518A, AC021037.1, TM9SF3, ENTPD7, AL133353.1,
DNMBP-AS1, HIF1AN, OGA, KCNIP2-AS1, FBXL15, CALHM3, ENSG00000289744, LOC102724351, SFR1, GSTO1, ITPRIP, MXI1, SMNDC1, RBM20, ENSG00000289954, ENSG00000230165, GRK5, PLPP4, PSTK, AL357127.1, EEF1AKMT2, ENSG00000258539, ENSG00000289087, PWWP2B, CFAP46,
ADAM8, IFITM1, CRACR2B, TOLLIP, TOLLIP-DT, DUSP8, IGF2-AS, AC127526.5, RPS29P20, LOC101927825, TAF10, PPFIBP2, AC107884.2, EIF3F, C11orf16, DENND5A, TMEM41B, SBF2-AS1, GALNT18, USP47, PARVA, BTBD10, AC021269.3, LINC02729, HPS5,
GTF2H1, PTPN5, ZDHHC13, LUZP2, BBOX1, LGR4, KCNA4, ELP4, IMMP1L, PRRG4, AC090692.3, ENSG00000254427, SLC35C1, CRY2, MAPK8IP1, PEX16, DGKZ, ATG13, HARBI1, ARFGAP2, RTN4RL2, CLP1, MED19, TMX2, TMX2-CTNND1,
WARS1P1, PATL1, OOSP3, TMEM132A, VPS37C, ENSG00000279878, ASRGL1, AP003306.2, SNHG1, SNORD25, SNORD26, LGALS12, RTN3, RCOR2, FLRT1, AP000721.2, STIP1, ENSG00000289486, CATSPERZ, SF1, ENSG00000269038, MEN1, MIR194-2HG, ARL2, ARL2-SNX15,
AP003068.1, TM7SF2, ZNHIT2, AP003068.3, ENSG00000255200, SLC22A20P, SLC25A45, NEAT1, ENSG00000278144, ENSG00000279243, ZNRD2, ENSG00000260233, RELA, RELA-DT, SART1, BANF1, EIF1AD, CST6, RAB1B, ENSG00000254762, RIN1, CCS, CCDC87, RBM4B, TOP6BL,
CLCF1, ENSG00000256514, RPS6KB2, CDK2AP2, ENSG00000289343, GSTP1, ENSG00000231793, ENSG00000254610, ENSG00000290995, CHKA, ENSG00000255236, C11orf24, LOC105369363, LTO1, FGF4, SHANK2, IL18BP, FCHSD2, FAM168A, RNF169, LRRC32, ACER3, INTS4, RAB30, PCF11,
ENSG00000197692, TAF1D, BKGD, ENSG00000284057, AMOTL1, CWC15, KDM4D, ARHGAP42, ARHGAP42-AS1, TMEM123, TMEM123-DT, DCUN1D5, GRIA4, POGLUT3, EXPH5, C11orf87, PPP2R1B, CRYAB, HSPB2, HSPB2-C11orf52, DIXDC1, TIMM8B, SDHD, ENSG00000255292, PTS,
ENSG00000227487, USP28, SIDT2, PCSK7, RNF214, AP000757.2, ATP5MG, AP001267.1, ENSG00000285827, CENATAC, ENSG00000255121, AP001360.1, SORL1, JHY, BARX2, PRDM10, PRDM10-DT, ADAMTS8, LINC02730, SLC6A12-AS1, FOXM1, RHNO1, AC125807.2, THCAT155, CRACR2A,
ENSG00000283138, TAPBPL, CD27-AS1, ENSG00000285238, PTMS, P3H3, USP5, GABARAPL1, ENSG00000255958, LRP6, CREBL2, RERG, PTPRO, AEBP2, LDHB, ENSG00000285854, BHLHE41, PPFIBP1, AC012150.1, PDZRN4, SCAF11, ENSG00000289046, AMIGO2, PCED1B, COL2A1,
ENSG00000279875, TROAP, FMNL3, COX14, AC074032.1, TFCP2, BIN2, AC068987.2, FIGNL2-DT, ATG101, TNS2-AS1, HOXC13-AS, HOTAIR, ENSG00000251151, HOXC10, ENSG00000273049, HOXC-AS1, ENSG00000289854, PDE1B, RPS26, AC034102.3, SMARCC2, AC073896.4, COQ10A, ENSG00000144785,
CNPY2, PAN2, STAT2, HSD17B6, PRIM1, NXPH4, COXFA4L2, OS9, AGAP2-AS1, AGAP2, CDK4, CYP27B1, SLC16A7, AVPR1A, ENSG00000279444, TBK1, AC135279.4, GNS, TBC1D30, ENSG00000288591, CAND1, BEST3, FAABTP, RAB21, TRHDE,
ENSG00000236333, AC025257.1, GLIPR1L2, PPP1R12A, PPP1R12A-AS1, METTL25, CCDC59, RLIG1, ENSG00000139323, ENSG00000245904, BTG1, ENSG00000257345, AC138123.1, PLXNC1, PGAM1P5, CFAP54, LINC02453, APAF1, IKBIP, SCYL2, DEPDC4, ENSG00000258230, WASHC3, IGF1, ENSG00000257681,
NFYB, POLR3B, TMEM263-DT, PWP1, FICD, LINC01498, TRPV4, GLTP, AC007834.1, MAPKAPK5, MAPKAPK5-AS1, ENSG00000292259, NAA25, TRAFD1, RPH3A, CFAP73, DRC10, TPCN1, PLBD2, WSB2, RNU4-2, RNU4-1, AC003982.1, RNF10, LOC128071547,
ACADS, TMEM120B, HIP1R, KMT5A, ENSG00000178882, UBC, TMEM132B, LINC00939, LINC02826, FZD10, FZD10-AS1, PUS1, ENSG00000255992, EP400, EP400P1, ENSG00000280287, ANKLE2, ZNF26, GJA3, XPO4, LOC124900339, ENSG00000289217, MIPEP, PCOTH, FLT3,
UBL3, B3GLCT, MAB21L1, SUPT20H, MRPS31, NAA16, TSC22D1, SLC25A30, ENSG00000251015, ENSG00000287599, TRIM13, DHRS12, ENSG00000231856, THSD1, VPS36, ENSG00000290856, CNMD, PCDH9, DIS3, PIBF1, KCTD12, OBI1, GPC5, ENSG00000289878, ENSG00000260992,
NALCN, FGF14-IT1, FGF14-AS2, BIVM-ERCC5, LIG4, ABHD13, NAXD, NAXD-AS1, TUBGCP3, CHD8, METTL3, MRPL52, HAUS4, MIR4707, C14orf119, ENSG00000270433, ENSG00000290642, PPP1R3E, DHRS4, DHRS4-AS1, MDP1, ENSG00000260669, TGM1, NYNRIN, PRKD1,
ENSG00000258474, EGLN3, BAZ1A, PRORP, ENSG00000258790, PSMA6, LINC00609, LRR1, ENSG00000258568, SOS2, CDKL1, AL359397.1, MAP4K5, NIN, STYX, DDHD1, DDHD1-DT, CDKN3, DLGAP5, FBXO34, FBXO34-AS1, NAA30, PSMA3, TOMM20L, ENSG00000258658,
LINC01500, DAAM1, GPR135, RTN1, PPM1A, HIF1A, ENSG00000258777, SGPP1, ATP6V1D, EIF2S1, PLEK2, SRSF5, ADAM21, SYNJ2BP, SYNJ2BP-COX16, TTC9, ACOT4, ENSG00000288797, ZNF410, AC005519.1, FCF1, AREL1, FOS, FLVCR2, GPATCH2L,
AC016526.4, SPTLC2, TSHR, ENSG00000284959, AL136040.2, GTF2A1, ENSG00000258675, KCNK10, AL162171.1, EML5, FOXN3-AS1, PSMC1, TTC7B-AS2, TTC7B, CPSF2, NDUFB1, LGMN, PPP4R4, C14orf132, LOC105370645, EVL, ENSG00000258560, SLC25A29, MIR345, DIO3,
MIR1247, PPP2R5C, DYNC1H1, CDC42BPB, TNFAIP2, ADSS1, ENSG00000279140, AHNAK2, CLBA1, NUDT14, ENSG00000257622, ENSG00000257341, EMC4, AQR, LOC105370777, GPR176-DT, EIF2AK4, ENSG00000279409, IVD, ENSG00000274798, RPAP1, LOC105370791, TTBK2, MIR1282, SPG11,
AC051619.7, GATM, AC025580.3, SHC4, EID1, LYSMD2, LEO1, LOC101928499, RFX7, GCOM1, MYZAP, CCNB2, FAM81A, TRIP4, ANKDD1A, SLC24A1, ENSG00000249271, SNAPC5, MIR4512, MAP2K5, ENSG00000260007, ENSG00000259215, PARP6, NPTN, STOML1,
ENSG00000277718, SCAMP5, PTPN9, ETFA, AC104758.2, CIB2, HYKK, CTSH, TMED3, CEMIP, C15orf40, ENSG00000288850, BNC1, ADAMTSL3, ISG20, IQGAP1, UNC45A, PRC1, ENSG00000253954, IGF1R, ENSG00000259424, ADAMTS17, LRRK1, SELENOS, PCSK6,
ARHGDIG, ENSG00000230428, FBXL16, Z97653.1, CIAO3, MSLN, LMF1, CEROX1, EME2, RPS2, ENSG00000255198, SNORA78, TBL3, ENSG00000277602, SYNGR3, NPW, MLST8, TEDC2-AS1, ENSG00000259784, ELOB, AC092117.1, PRSS21, PRSS22, AC003965.2, FLYWCH1,
HCFC1R1, THOC6, BICDL2, ENSG00000228146, SLX4, TRAP1, CREBBP, UBALD1, NAGPA-AS1, ALG1, EEF2KMT, METTL22, CARHSP1-DT, CLEC16A, MIR548H2, SHISA9, ENSG00000260430, ITPRIPL2, ENSG00000261427, ENSG00000261759, CRYM, ENSG00000258186, EEF2K, POLR3E, SCNN1B,
NDUFAB1, PLK1, CACNG3, LINC02175, ASPHD1, CD2BP2, ENSG00000260219, TBC1D10B, SEPHS2, ZNF764, ZNF688, KAT8, AC135050.5, FUS, ENSG00000260281, CBLN1, SYNAGE, FTO, OGFOD1, NUDT21, BBS2, POLR2C, KATNB1, CFAP20, ENSG00000260927,
CFAP263, GINS3, AC009118.2, ENSG00000289004, ENSG00000260851, ENSG00000260650, DYNC1LI2, DYNC1LI2-DT, B3GNT9, E2F4, CARMIL2, ACD, PARD6A, CDH1, TANGO6, HAS3, NIP7, COG8, NQO1, NQO1-DT, PDXDC2P, AARS1, HYDIN, ZNF23, ENSG00000247324,
ATXN1L, PSMD7, PSMD7-DT, GLG1, LDHD, KARS1, ENSG00000166848, ENSG00000289067, GAN, MPHOSPH6, ENSG00000261029, AC040169.4, MEAK7, AC025280.1, KIAA0513, GINS2, LINC02135, ENSG00000268754, ENSG00000260944, FBXO31, BANP, AC134312.4, AC134312.1, ENSG00000289563, MIR5189,
ENSG00000261226, AC135782.2, TUBB3, AC092143.2, YWHAE, SLC43A2, TSR1, ENSG00000289388, MNT, CCDC92B, ZZEF1, CYB5D2, NLRP1, PITPNM3, ENSG00000279812, SLC2A4, GPS2, ACAP1, FGF11, MPDU1, MPDU1-AS1, TP53, CHD3, CNTROB, ENSG00000214999,
SNORD118, AURKB, PFAS, PIK3R5, PIK3R5-DT, HS3ST3A1, PEMT, AC020558.1, ENSG00000274836, TOM1L2, ALKBH5, ENSG00000289213, EPN2, AC124066.1, MAPK7, MFAP4, NATD1, MAP2K3, LYRM9, ENSG00000266202, TMEM97, POLDIP2, VMA12, ENSG00000258924, SPAG5,
ENSG00000227543, AC010761.6, NEK8, EFCAB5, CPD, AC011840.3, ENSG00000279431, ENSG00000248121, ENSG00000290395, ATAD5, RAB11FIP4, ENSG00000278977, ENSG00000277511, ASIC2, CCL2, TAF15, AC015849.2, ENSG00000275613, SOCS7, SRCIN1, EPOP, LOC100287808, PCGF2, ENSG00000280177, ENSG00000265460,
THRA, NR1D1, CDC6, SMARCE1, AC073508.3, C17orf113, ENSG00000267658, HSD17B1-AS1, ENSG00000267340, LINC00910, ENSG00000288909, DUSP3, MPP3, MPP2, ENSG00000261514, FZD2, DBF4B, EFTUD2, DNAAF19, PLCD3, ENSG00000264070, ENSG00000291175, RPRML, ENSG00000262879, SP6,
SP2, ENSG00000264920, HOXB-AS3, ENSG00000244649, LINC03057, CALCOCO2, ATP5MC1, RNU6-826P, NGFR, FAM117A, TMEM92, ACSF2, SPAG9, VEZF1, RNVU1-34, VMP1, PTRH2, TUBD1, RPS6KB1, CCDC47, DDX42, ENSG00000285947, PRR29, ERN1, ENSG00000289957,
MIR6080, PSMD12, C17orf58, AC005332.1, ENSG00000228639, LINC01152, CDC42EP4, BTBD17, FADS6, NUP85, MRPS7, GGA3, MIF4GD, MIF4GD-DT, SLC25A19, TSEN54, SMIM5, RECQL5, SAP30BP, ITGB4, H3-3B, MIR4738, UNK, EXOC7, ST6GALNAC1,
AC005837.4, RNU6-97P, LOC105371899, ENSG00000280122, SNHG20, SCARNA16, MIR6516, TK1, AFMID, PGS1, USP36, ENGASE, AC116025.2, ENDOV, RNF213-AS1, LOC400627, AC127496.5, LINC03048, NPLOC4, ALYREF, HEXD, OGFOD3, ENSG00000263063, FN3K, USP14,
TYMS, ENSG00000176912, NDC80, METTL4, DLGAP1-AS6, EPB41L3, ARHGAP28, ENSG00000266441, AP001094.2, AP000864.1, NDUFV2, ENSG00000265257, ENSG00000288939, NAPG, CEP76, AC091588.1, AC027449.1, ANKRD29, IMPACT, SS18, AC017100.1, DTNA, AC015967.1, ZSCAN30, ZNF271P,
AC011815.1, ZNF396, RMP24, ENSG00000278986, TPGS2, KIAA1328, LINC01902, SIGLEC15, ARK2N, ENSG00000286583, ENSG00000267764, RPL17-C18orf32, RPL17, SNORD58B, MEX3C, CCDC68, ONECUT2, MALT1, MALT1-AS1, RELCH, PIGN, CDH7, ENSG00000266304, ENSG00000263958, ZNF516-DT,
ENSG00000266256, ENSG00000276397, AC018529.1, ADNP2, PLPP2, SHC2, ENSG00000267036, FGF22, MIR3187, GPX4, RPS15, ENSG00000267125, DIRAS1, SGTA, THOP1, MATK, DAPK3, MAP2K2, CHAF1A, TICAM1, UHRF1, GPR108, INSR, ENSG00000267852, ZNF358,
CLEC4G, EVI5L, ELAVL1, ENSG00000289255, ANGPTL4, RAB11B, RAB11B-AS1, ADAMTS10, ZNF266, ENSG00000287275, LOC124900430, RPL10P15, UBL5, SHFL, ANGPTL6, MIR4322, S1PR2, ICAM5, ENSG00000167807, FDX2, TMED1, ENSG00000267082, PLPPR2, ZNF823, ZNF433-AS1
